Organism: Homo sapiens
Source: Enrichr library Rummagene signatures
Set type: gene sets mined from supplementary tables of open-access papers
Resource: https://rummagene.com/

Labelled up (95):
ADCYAP1R1 ADGRA1 ADM2 AFDN BOK CCDC88C CHD5 CKAP5 COLGALT1 CPM DEF8 EEF2K EME2 ENTREP2 EPB41L3 ERC1 ETV6 EVC F7 FAM131C FAM53A FBXO31 FGFR1 FOXK1 FOXP4
FPGS GALNS GOSR2 GPX6 GRIP2 GUCD1 ICOSLG IFT27 JMJD8 KBTBD12 KCNT1 KIAA0930 KIF1A LLGL1 LRRC14 LYNX1 LYNX1-SLURP2 LYRM2 MACF1 MAPT MARK4 MAT1A MDN1 MECP2 MTHFR
MUC4 MYO9B NCS1 NEK6 NHSL3 NSD2 P2RX6 PACSIN1 PCNT PDPK1 PDPK2P PGPEP1 PIK3R2 PKD1 PLXDC1 PLXNA3 PWWP2B PYGB RAB29 RIMS3 RPL28 SLC25A10 SLC6A6 SLC9A8 SLIT1
SPTB SUV39H1 SYT7 TBC1D2B TIMP2 TK2 TMEM106A TMEM201 TMEM63C TNFRSF1B TPM3 TRAF1 TSPAN9 TTC39A TTN TUT1 VDR VPS13B WDR90 WNT9A

Set: PMC2896697-425939.f1.xls-UP-hsa-miR-764
Study: PMC2896697
